Organism: Bos taurus
Source: Gene Ontology annotations
Aspect: cellular component
Evidence codes: IBA biological aspect of ancestor; IEA electronic annotation

Genes annotated directly (5):
- TIMM10 (translocase of inner mitochondrial membrane 10): part of, IEA
- TIMM10B (translocase of inner mitochondrial membrane 10B): part of, IEA; IBA
- TIMM13 (translocase of inner mitochondrial membrane 13): part of, IEA
- TIMM8A (translocase of inner mitochondrial membrane 8A): part of, IEA
- TIMM9 (translocase of inner mitochondrial membrane 9): part of, IBA; IEA

GO term: mitochondrial intermembrane space chaperone complex
mitochondrial protein-containing complex localised in the mitochondrial inner membrane space that chaperones proteins to the TIM22 complex for insertion into the mitochondrial inner membrane.
Identifier: GO:0042719
Synonyms: small TIM complex
Parent terms: is a mitochondrial protein-containing complex; part of mitochondrial intermembrane space
